# cholesterol biosynthetic process (GO:0006695)

Organism: Danio rerio
Source: FishEnrichr library GO Biological Process 2018
Set type: genes annotated to a Gene Ontology biological process

Genes (15):
- apoa1b (apolipoprotein A1b)
- mvk (mevalonate kinase)
- zgc:162608 (zgc:162608)
- hsd17b7 (hydroxysteroid 17-beta dehydrogenase 7)
- apoeb (apolipoprotein Eb)
- si:dkey-7f3
- apoa1a (apolipoprotein A1a)
- fdft1 (farnesyl-diphosphate farnesyltransferase 1)
- apoa4a (apolipoprotein A4 a)
- sc5d (sterol-C5-desaturase)
- apoea (apolipoprotein Ea)
- pmvk (phosphomevalonate kinase)
- dhcr7 (7-dehydrocholesterol reductase)
- apoa4b
- cyp51a1 (cytochrome P450 family 51 subfamily A member 1)
